Organism: Homo sapiens
Source: Harmonizome dataset PFOCR Pathway Figure Associations 2023
Set type: pathway

Genes (92):
- LTK (leukocyte receptor tyrosine kinase)
- FYN (FYN proto-oncogene, Src family tyrosine kinase)
- YWHAQ (tyrosine 3-monooxygenase/tryptophan 5-monooxygenase activation protein theta)
- RB1 (RB transcriptional corepressor 1)
- KSR2 (kinase suppressor of ras 2)
- ARAF (A-Raf proto-oncogene, serine/threonine kinase)
- MYC (MYC proto-oncogene, bHLH transcription factor)
- PEX5L (peroxisomal biogenesis factor 5 like)
- PAK1 (p21 (RAC1) activated kinase 1)
- INSR (insulin receptor)
- GRIN1 (glutamate ionotropic receptor NMDA type subunit 1)
- OIP5 (Opa interacting protein 5)
- RRAS (RAS related)
- EGFR (epidermal growth factor receptor)
- JAK1 (Janus kinase 1)
- SPRY4 (sprouty RTK signaling antagonist 4)
- STK3 (serine/threonine kinase 3)
- CCT3 (chaperonin containing TCP1 subunit 3)
- BRAF (B-Raf proto-oncogene, serine/threonine kinase)
- VAV1 (vav guanine nucleotide exchange factor 1)
- KLHL12 (kelch like family member 12)
- AKT1 (AKT serine/threonine kinase 1)
- RBL2 (RB transcriptional corepressor like 2)
- TBXA2R (thromboxane A2 receptor)
- YWHAH (tyrosine 3-monooxygenase/tryptophan 5-monooxygenase activation protein eta)
- PPP2CB (protein phosphatase 2 catalytic subunit beta)
- PHB1 (prohibitin 1)
- HRAS (HRas proto-oncogene, GTPase)
- RASA1 (RAS p21 protein activator 1)
- YWHAZ (tyrosine 3-monooxygenase/tryptophan 5-monooxygenase activation protein zeta)
- BAD (BCL2 associated agonist of cell death)
- MRAS (muscle RAS oncogene homolog)
- MAPK7 (mitogen-activated protein kinase 7)
- KRAS (KRas proto-oncogene, GTPase)
- NR3C1 (nuclear receptor subfamily 3 group C member 1)
- RRAS2 (RAS related 2)
- NUDT14 (nudix hydrolase 14)
- CDC37 (cell division cycle 37, HSP90 cochaperone)
- TP53 (tumor protein p53)
- MAPK1 (mitogen-activated protein kinase 1)
- CRK (CRK proto-oncogene, adaptor protein)
- PAK2 (p21 (RAC1) activated kinase 2)
- CSNK2B (casein kinase 2 beta)
- PDGFRB (platelet derived growth factor receptor beta)
- GNG2 (G protein subunit gamma 2)
- CSF1 (colony stimulating factor 1)
- PLCG1 (phospholipase C gamma 1)
- RFXANK (regulatory factor X associated ankyrin containing protein)
- IL2RB (interleukin 2 receptor subunit beta)
- KRT18 (keratin 18)
- GNB2 (G protein subunit beta 2)
- SHOC2 (SHOC2 leucine rich repeat scaffold protein)
- RSU1 (Ras suppressor protein 1)
- TIMM44 (translocase of inner mitochondrial membrane 44)
- PRKG1 (protein kinase cGMP-dependent 1)
- RAF1 (Raf-1 proto-oncogene, serine/threonine kinase)
- FRS2 (fibroblast growth factor receptor substrate 2)
- KRT8 (keratin 8)
- PPP1CB (protein phosphatase 1 catalytic subunit beta)
- AR (androgen receptor)
- PRKCZ (protein kinase C zeta)
- YWHAG (tyrosine 3-monooxygenase/tryptophan 5-monooxygenase activation protein gamma)
- GNB1 (G protein subunit beta 1)
- ARRB2 (arrestin beta 2)
- GNG4 (G protein subunit gamma 4)
- PEBP1 (phosphatidylethanolamine binding protein 1)
- LCK (LCK proto-oncogene, Src family tyrosine kinase)
- PIN1 (peptidylprolyl cis/trans isomerase, NIMA-interacting 1)
- PPP1CA (protein phosphatase 1 catalytic subunit alpha)
- KRT19 (keratin 19)
- CFLAR (CASP8 and FADD like apoptosis regulator)
- MAPK3 (mitogen-activated protein kinase 3)
- SPRY2 (sprouty RTK signaling antagonist 2)
- GRB2 (growth factor receptor bound protein 2)
- YWHAE (tyrosine 3-monooxygenase/tryptophan 5-monooxygenase activation protein epsilon)
- BCL2 (BCL2 apoptosis regulator)
- PIK3R1 (phosphoinositide-3-kinase regulatory subunit 1)
- PRKCA (protein kinase C alpha)
- DMPK (DM1 protein kinase)
- COPS3 (COP9 signalosome subunit 3)
- RAP1A (RAP1A, member of RAS oncogene family)
- SRC (SRC proto-oncogene, non-receptor tyrosine kinase)
- PRKCD (protein kinase C delta)
- PRKCE (protein kinase C epsilon)
- RIN1 (Ras and Rab interactor 1)
- MAPK8IP3 (mitogen-activated protein kinase 8 interacting protein 3)
- PRPF6 (pre-mRNA processing factor 6)
- RABGGTB (Rab geranylgeranyltransferase subunit beta)
- NRAS (NRAS proto-oncogene, GTPase)
- PBK (PDZ binding kinase)
- RAP2A (RAP2A, member of RAS oncogene family)
- CPS1 (carbamoyl-phosphate synthase 1)

Gene set: PMC2720036__F5
Selective Raf Inhibition in Cancer Therapy. (Pathway Figure Optical Character Recognition, )
Study: PMC2720036
Link: https://pfocr.wikipathways.org/figures/PMC2720036__F5.html
